# Hereditary hemorrhagic telangiectasia

Organism: Homo sapiens
Source: Orphanet rare diseases and associated genes

An inherited disorder of angiogenesis characterized by mucocutaneous telangiectases and visceral arteriovenous malformations.

Associated genes (4):
- SMAD4 (SMAD family member 4): disease-causing germline mutation(s), PMID:20301525
- GDF2 (growth differentiation factor 2): disease-causing germline mutation(s), PMID:23972370
- ACVRL1 (activin A receptor like type 1): disease-causing germline mutation(s), PMID:20301525
- ENG (endoglin): disease-causing germline mutation(s), PMID:20301525

Identifier: ORPHA:774
Parent terms: is a Malformation syndrome with hamartosis; is a Rare developmental defect with skin/mucosae involvement; is a Multifocal fast-flow vascular malformation; is a Genetic skin vascular disorder; is a Genetic neurovascular malformation; is a Genetic respiratory malformation; is a Rare genetic capillary malformation; is a Neurovascular malformation; is a Rare vascular liver disease; is a Respiratory malformation; is a Skin vascular disease; is a Rare disorder with conjunctival involvement as a major feature; is a Rare systemic disease; is a Fast-flow vascular malformation
